microRNA set: WBP2NL
Species: Homo sapiens
Database: miEAA, NPInter precursor

microRNAs (1):
hsa-mir-194-2
